enkephalin processing
Bos taurus, Gene Ontology annotations

The formation of mature enkephalin, a pentapeptide hormone involved in regulating pain and nociception in the body by proteolytic processing of enkephalin propeptide.

Identifier: GO:0034230
Synonyms: enkephalin formation; peptide enkephalin formation; peptide enkephalin processing
Parent terms: is a peptide hormone processing
Aspect: biological process
Evidence codes: IDA direct assay

Genes annotated directly (1):
- CTSV (cathepsin V): involved in, IDA PMID:12869695
